exopeptidase activity (GO:0008238)
Mus musculus, miEAA, GO Annotations indirect mature

microRNAs (2):
- mmu-miR-340-5p
- mmu-miR-466l-3p
